Organism: Homo sapiens
Source: SignatureDB (Staudt laboratory)

Genes (184):
- ACOT7
- ADAM8
- ADRB2
- GPAT3
- AKAP12
- ANGPTL4
- ARG2
- ARHGAP25
- ARHGAP27
- ATP2B1
- B3GNT5
- B4GALT1
- BMP2
- SYNE3
- CLMB
- MYDGF
- C6orf141
- CALM2
- CALU
- CAPZA1
- CCL20
- CCNA1
- CD274
- CD55
- CDCP1
- CHST11
- CLCF1
- CSNK1E
- CXCL1
- CXCL2
- CXCL3
- CXCL5
- CYP27B1
- DENND2C
- DLST
- DUSP1
- DUSP4
- DUSP5
- DUSP6
- EFNB1
- EGR1
- EHD1
- ELK3
- ELOVL7
- EPAS1
- EPHA2
- EREG
- FAM110C
- SACK1A
- FERMT1
- FGFBP1
- LINC-PINT
- FLNB
- FLRT3
- FOS
- FOSL1
- FOXQ1
- G0S2
- GDF15
- GJB3
- GJB5
- GK
- GLTP
- GTPBP2
- HBEGF
- HK2
- HPSE
- HRAS
- IER2
- IER3
- IL11
- IL13RA2
- IL1A
- IL1B
- CXCL8
- INPP1
- ITGA2
- ITPR3
- ITPRIP
- KDM7A
- JUNB
- KCNK1
- KCNN4
- KDM6B
- KLF5
- KLF6
- LAMA3
- LDLR
- LIF
- LPAR2
- LRAT
- LRRC8C
- LRRFIP1
- MALAT1
- MALL
- MAP1LC3B
- MAP7D1
- MAST4
- MBOAT2
- MCL1
- MEG3
- MFAP2
- MFSD2A
- MMP14
- MRGPRX3
- MTPAP
- MXD1
- MYD88
- NAMPT
- NAV3
- NDRG1
- NFKBIZ
- NIPAL1
- NT5E
- ODC1
- OXSR1
- PHLDA1
- PHLDA2
- PI3
- PIK3CD
- PIM1
- PLAUR
- PLXNA2
- PNLIPRP3
- PNMA2
- PPBP
- PPIF
- PPP1R15A
- PRNP
- PTGS2
- PTHLH
- PTPRE
- PTX3
- PVR
- RAPH1
- RRP9
- S100A6
- SAMD8
- SAT1
- SDC1
- SDC4
- SEMA4B
- SEMA4C
- SERPINB1
- SERPINB2
- SERPINB5
- SESN2
- SFN
- SH2D5
- SLC16A3
- SLC20A1
- SLC25A37
- SLC2A14
- SLC2A3
- SLC6A15
- SLC9A1
- SMTN
- SMURF2
- SOCS1
- SPRY4
- SREK1IP1
- STX1A
- TBX3
- TFPI2
- TGFA
- TIMP1
- TMEM154
- TMEM45B
- TNFRSF10A
- TNFRSF10B
- TNFRSF12A
- TNS4
- TOB1
- TOP1
- TOR1AIP1
- TRIB1
- TSC22D1
- TUBA4A
- UAP1
- ULBP2
- UPP1
- VEGFA
- ZBED2
- ZFP36

Set: HRAS OVEREXPRESSION 2X UP
